# GOBP_NEURONAL_ACTION_POTENTIAL

Organism: Homo sapiens
Source: MSigDB 2026.2.Hs, GO biological process

neuronal action potential

Members (32):
ANK3 ASIC5 CHRNA1 FGF12 FMR1 GBA1 GPER1 GRIA1 KCNA1 KCNA2 KCND2 KCNK2 KCNK4 KCNMB1 KCNMB2 KCNMB3 KCNMB4 MTNR1B MTOR MYH14 NALCN NALF1 NPR2 NPY2R P2RX1
SCN11A SCN2A SCN4B SCN9A TRPA1 UNC79 UNC80

Exact source: GO:0019228
